Organism: Danio rerio
Source: Alliance of Genome Resources disease annotations
Evidence codes: IEA electronic annotation

Associated genes (7):
- flvcr2a (FLVCR choline and putative heme transporter 2a): implicated via orthology, IEA based on FLVCR2 (Hsa), Flvcr2 (Mmu)
- flvcr2b (FLVCR choline and putative heme transporter 2b): implicated via orthology, IEA based on FLVCR2 (Hsa), Flvcr2 (Mmu)
- slc7a14a (solute carrier family 7 member 14a): implicated via orthology, IEA based on HNM1 (Sce)
- slc7a1a (solute carrier family 7 member 1a): implicated via orthology, IEA based on HNM1 (Sce)
- slc7a1b (solute carrier family 7 member 1b): implicated via orthology, IEA based on HNM1 (Sce)
- slc7a2 (solute carrier family 7 member 2): implicated via orthology, IEA based on HNM1 (Sce)
- zgc:175280 (zgc:175280): implicated via orthology, IEA based on HNM1 (Sce)

Disease: proliferative vasculopathy and hydranencephaly-hydrocephaly syndrome
A syndrome characterized by hydranencephaly, glomeruloid vasculopathy of the central nervous system and retinal vessels, diffuse clastic ischemic lesions of the brain stem, basal ganglia, and spinal cord with calcifications, and fetal akinesia with arthrogryposis that has material basis in homozygous or compound heterozygous mutation in the FLVCR2 gene on chromosome 14q24.3.
Identifier: DOID:0111666
Synonyms: cerebral proliferative glomeruloid vasculopathy; encephaloclastic proliferative vasculopathy; EPV; FLVCR2-related condition; Fowler syndrome; Fowler vasculopathy
Parent terms: is a autosomal recessive disease; is a syndrome; is a hydranencephaly
